Relations of Homo sapiens RIN3 in curated interaction databases, through Pathway Commons

RIN3 interacts with AAMP (IntAct/BioGRID) [PMID 32552912]; AARS1 (IntAct) [PMID 31413325]; ABI1 (IntAct/BioGRID) [PMID 32552912]; ABL1 (IntAct) [PMID 17474147]; ACTB (IntAct/BioGRID) [PMID 32552912]; ACTG1 (BioGRID) [PMID 32552912]; ACTN4 (IntAct/BioGRID) [PMID 32552912]; ADAR (BioGRID) [PMID 32552912]; ADPRS (IntAct/BioGRID) [PMID 32552912]; AHCY (IntAct/BioGRID) [PMID 32552912]; AHCYL1 (BioGRID) [PMID 32552912]; AIFM1 (IntAct/BioGRID) [PMID 32552912]; AIMP1 (IntAct/BioGRID) [PMID 32552912]; ALDH3A2 (IntAct/BioGRID) [PMID 32552912]; ALDOA (IntAct/BioGRID) [PMID 32552912]; ALYREF (BioGRID) [PMID 32552912]; AMPH (IntAct) [PMID 31413325]; ANGPTL2 (BioGRID) [PMID 32552912]; ANKRD42 (IntAct/BioGRID) [PMID 32552912]; ANKS1A (IntAct/BioGRID) [PMID 32552912]; ANXA2 (IntAct/BioGRID) [PMID 32552912]; AP5Z1 (BioGRID) [PMID 32552912]; ASB3 (IntAct/BioGRID) [PMID 25814554]; ASB8 (IntAct/BioGRID) [PMID 25814554]; ATP1A1 (IntAct/BioGRID) [PMID 32552912].
RIN3 interacts with ATP2A2 (IntAct/BioGRID) [PMID 32552912]; ATP5F1A (IntAct/BioGRID) [PMID 32552912]; ATP5F1B (IntAct/BioGRID) [PMID 32552912]; ATP5F1D (IntAct/BioGRID) [PMID 32552912]; ATP5PD (IntAct/BioGRID) [PMID 32552912]; BAG5 (IntAct/BioGRID) [PMID 32552912]; BCAP31 (IntAct/BioGRID) [PMID 32552912]; BIN1 (IntAct/BioGRID/HPRD) [PMID 12972505, 31413325, 32552912, 35241726, 35271311]; BIN3 (BioGRID) [PMID 32552912]; BOLA2 (BioGRID) [PMID 32552912]; BOLA2B (BioGRID) [PMID 32552912]; BRAT1 (BioGRID) [PMID 32552912]; BRD9 (IntAct/BioGRID) [PMID 32552912]; BUB3 (IntAct/BioGRID) [PMID 32552912]; CAD (IntAct/BioGRID) [PMID 32552912]; CALM2 (IntAct) [PMID 32552912]; CANX (IntAct/BioGRID) [PMID 32552912]; CAPZA2 (IntAct/BioGRID) [PMID 32552912]; CAPZB (IntAct/BioGRID) [PMID 32552912]; CARM1 (IntAct/BioGRID) [PMID 32552912]; CASP2 (IntAct/BioGRID) [PMID 32552912]; CBX4 (IntAct/BioGRID) [PMID 32552912]; CCNA2 (IntAct/BioGRID) [PMID 32552912]; CCT2 (IntAct/BioGRID) [PMID 32552912]; CCT3 (IntAct/BioGRID) [PMID 32552912].
RIN3 interacts with CCT4 (BioGRID) [PMID 32552912]; CCT6A (IntAct/BioGRID) [PMID 32552912]; CCT7 (BioGRID) [PMID 32552912]; CCT8 (IntAct/BioGRID) [PMID 32552912]; CD2AP (IntAct/BioGRID) [PMID 32552912]; CDC45 (BioGRID) [PMID 32552912]; CDK2 (IntAct/BioGRID) [PMID 32552912]; CDK4 (IntAct/BioGRID) [PMID 32552912]; CDKN2A (BioGRID) [PMID 32552912]; CDKN2C (IntAct/BioGRID) [PMID 32552912]; CDR1 (IntAct) [PMID 31413325]; CEP192 (IntAct) [PMID 31413325]; CEP55 (IntAct/BioGRID) [PMID 32552912]; CKAP4 (IntAct/BioGRID) [PMID 32552912]; CKAP5 (IntAct/BioGRID) [PMID 32552912]; CKB (IntAct/BioGRID) [PMID 32552912]; CLTC (IntAct/BioGRID) [PMID 32552912]; COPA (IntAct/BioGRID) [PMID 32552912]; COPB2 (IntAct/BioGRID) [PMID 32552912]; COPS4 (IntAct/BioGRID) [PMID 32552912]; CRK (IntAct/BioGRID) [PMID 17474147, 25814554, 31413325, 32552912]; CRKL (IntAct/BioGRID) [PMID 25814554, 31413325, 32552912]; CSDE1 (IntAct/BioGRID) [PMID 32552912]; CSK (BioGRID) [PMID 32552912]; CSNK2A1 (BioGRID) [PMID 32552912].
RIN3 interacts with CSNK2B (IntAct/BioGRID) [PMID 32552912]; CSRP3 (IntAct/BioGRID) [PMID 25814554]; CTPS1 (IntAct/BioGRID) [PMID 32552912]; CUL1 (IntAct/BioGRID) [PMID 32552912]; CUL2 (IntAct/BioGRID) [PMID 32552912]; CYB5R3 (IntAct/BioGRID) [PMID 32552912]; CYFIP2 (IntAct/BioGRID) [PMID 32552912]; CYP2C8 (IntAct/BioGRID) [PMID 25814554]; CYP46A1 (IntAct/BioGRID) [PMID 25814554]; DCAF7 (IntAct/BioGRID) [PMID 32552912]; DCD (IntAct/BioGRID) [PMID 32552912]; DCTPP1 (IntAct/BioGRID) [PMID 32552912]; DDB1 (IntAct/BioGRID) [PMID 32552912]; DDRGK1 (IntAct/BioGRID) [PMID 32552912]; DDX1 (IntAct/BioGRID) [PMID 32552912]; DDX17 (BioGRID) [PMID 32552912]; DDX3X (IntAct/BioGRID) [PMID 32552912]; DHX9 (BioGRID) [PMID 32552912]; DNAJA1 (IntAct/BioGRID) [PMID 32552912]; DNAJA2 (IntAct/BioGRID) [PMID 32552912]; DNAJB11 (IntAct/BioGRID) [PMID 32552912]; DNAJB6 (IntAct/BioGRID) [PMID 32552912]; DNAJC10 (IntAct/BioGRID) [PMID 32552912]; DNAJC7 (IntAct/BioGRID) [PMID 32552912]; DNMBP (IntAct/BioGRID) [PMID 32552912].
RIN3 interacts with DOK3 (IntAct/BioGRID) [PMID 25814554]; DSP (IntAct/BioGRID) [PMID 32552912]; DYNC1H1 (IntAct/BioGRID) [PMID 32552912]; DYNC1I2 (IntAct/BioGRID) [PMID 32552912]; DYNLL1 (BioGRID) [PMID 32552912]; EEF1A1 (BioGRID) [PMID 32552912]; EEF1A2 (IntAct/BioGRID) [PMID 32552912]; EEF1B2 (IntAct/BioGRID) [PMID 32552912]; EEF1G (IntAct/BioGRID) [PMID 32552912]; EEF2 (IntAct/BioGRID) [PMID 32552912]; EIF3I (BioGRID) [PMID 32552912]; EIF4H (IntAct/BioGRID) [PMID 32552912]; ELAVL1 (BioGRID) [PMID 32552912]; ELOB (IntAct/BioGRID) [PMID 32552912]; EPRS1 (IntAct/BioGRID) [PMID 32552912]; EPS15L1 (IntAct/BioGRID) [PMID 32552912]; EPS8L2 (IntAct/BioGRID) [PMID 25814554]; ERI3 (IntAct/BioGRID) [PMID 32552912]; ERP44 (BioGRID) [PMID 32552912]; EZH2 (IntAct/BioGRID) [PMID 25814554]; FAM98A (BioGRID) [PMID 32552912]; FASN (IntAct/BioGRID) [PMID 32552912]; FBL (BioGRID) [PMID 32552912]; FBXO3 (IntAct/BioGRID) [PMID 32552912]; FLNA (IntAct/BioGRID) [PMID 32552912].
RIN3 interacts with FNBP1 (IntAct/BioGRID) [PMID 32552912]; FNBP1L (BioGRID) [PMID 32552912]; FOXK2 (IntAct/BioGRID) [PMID 32552912]; FXR1 (BioGRID) [PMID 32552912]; FYN (IntAct) [PMID 17474147]; GAPDH (IntAct/BioGRID) [PMID 32552912]; GATA1 (IntAct/BioGRID) [PMID 25814554]; GBA1 (IntAct/BioGRID) [PMID 32552912]; GET3 (BioGRID) [PMID 32552912]; GLUD1 (IntAct/BioGRID) [PMID 32552912]; GLUL (IntAct/BioGRID) [PMID 32552912]; GMPS (BioGRID) [PMID 32552912]; GPS1 (IntAct/BioGRID) [PMID 32552912]; GRAP2 (IntAct/BioGRID) [PMID 25814554]; GRB2 (IntAct/BioGRID) [PMID 17474147, 32552912]; GRPEL1 (IntAct/BioGRID) [PMID 32552912]; H1-3 (BioGRID) [PMID 32552912]; H2AX (BioGRID) [PMID 32552912]; H2BC11 (BioGRID) [PMID 32552912]; H2BC21 (BioGRID) [PMID 32552912]; H4C1 (IntAct/BioGRID) [PMID 32552912]; H4C11 (IntAct/BioGRID) [PMID 32552912]; H4C12 (IntAct/BioGRID) [PMID 32552912]; H4C13 (IntAct/BioGRID) [PMID 32552912]; H4C14 (IntAct/BioGRID) [PMID 32552912].
RIN3 interacts with H4C15 (IntAct/BioGRID) [PMID 32552912]; H4C16 (IntAct/BioGRID) [PMID 32552912]; H4C2 (IntAct/BioGRID) [PMID 32552912]; H4C3 (IntAct/BioGRID) [PMID 32552912]; H4C4 (IntAct/BioGRID) [PMID 32552912]; H4C5 (IntAct/BioGRID) [PMID 32552912]; H4C6 (IntAct/BioGRID) [PMID 32552912]; H4C8 (IntAct/BioGRID) [PMID 32552912]; H4C9 (IntAct/BioGRID) [PMID 32552912]; HACD3 (IntAct/BioGRID) [PMID 32552912]; HADHA (IntAct/BioGRID) [PMID 32552912]; HECTD1 (IntAct/BioGRID) [PMID 32552912]; HMGCS1 (BioGRID) [PMID 32552912]; HNRNPA2B1 (IntAct/BioGRID) [PMID 32552912]; HNRNPD (BioGRID) [PMID 32552912]; HNRNPF (IntAct/BioGRID) [PMID 32552912]; HNRNPH1 (BioGRID) [PMID 32552912]; HNRNPK (BioGRID) [PMID 32552912]; HNRNPL (BioGRID) [PMID 32552912]; HNRNPM (BioGRID) [PMID 32552912]; HNRNPU (BioGRID) [PMID 32552912]; HNRNPUL2 (BioGRID) [PMID 32552912]; HPRT1 (IntAct/BioGRID) [PMID 32552912]; HSD17B8 (IntAct/BioGRID) [PMID 32552912]; HSP90AA1 (IntAct/BioGRID) [PMID 32552912].
RIN3 interacts with HSP90AB1 (IntAct/BioGRID) [PMID 32552912]; HSPA1A (BioGRID) [PMID 32552912]; HSPA1B (IntAct/BioGRID) [PMID 32552912]; HSPA1L (IntAct/BioGRID) [PMID 32552912]; HSPA2 (IntAct/BioGRID) [PMID 32552912]; HSPA4 (IntAct/BioGRID) [PMID 32552912]; HSPA4L (IntAct) [PMID 32552912]; HSPA5 (IntAct/BioGRID) [PMID 32552912]; HSPA7 (BioGRID) [PMID 32552912]; HSPA8 (IntAct/BioGRID) [PMID 32552912]; HSPA9 (IntAct/BioGRID) [PMID 32552912]; HSPBP1 (IntAct/BioGRID) [PMID 32552912]; HSPD1 (IntAct/BioGRID) [PMID 32552912]; HSPH1 (IntAct/BioGRID) [PMID 32552912]; HTATSF1 (IntAct/BioGRID) [PMID 32552912]; ID2 (IntAct/BioGRID) [PMID 25814554]; ILF2 (BioGRID) [PMID 32552912]; ILF3 (BioGRID) [PMID 32552912]; INPP5D (BioGRID) [PMID 32552912]; IPO5 (IntAct/BioGRID) [PMID 32552912]; IPO7 (BioGRID) [PMID 32552912]; IPO8 (IntAct/BioGRID) [PMID 32552912]; IRAK1BP1 (IntAct/BioGRID) [PMID 32552912]; IRS4 (IntAct/BioGRID) [PMID 32552912]; ITSN1 (IntAct) [PMID 31413325].
RIN3 interacts with ITSN2 (IntAct/BioGRID) [PMID 31413325, 32552912]; IVNS1ABP (IntAct/BioGRID) [PMID 32552912]; JAM3 (BioGRID) [PMID 32552912]; KCTD17 (IntAct/BioGRID) [PMID 25814554]; KHSRP (BioGRID) [PMID 32552912]; KIF13B (IntAct) [PMID 31413325]; KLHDC10 (IntAct/BioGRID) [PMID 32552912]; KRT1 (BioGRID) [PMID 32552912]; KRT10 (IntAct/BioGRID) [PMID 32552912]; KRT14 (IntAct/BioGRID) [PMID 32552912]; KRT2 (IntAct/BioGRID) [PMID 32552912]; KRT5 (IntAct/BioGRID) [PMID 32552912]; KRT9 (IntAct/BioGRID) [PMID 32552912]; LANCL2 (IntAct/BioGRID) [PMID 32552912]; LASP1 (IntAct/BioGRID) [PMID 32552912]; LCK (IntAct/BioGRID) [PMID 25814554]; LDHA (IntAct/BioGRID) [PMID 32552912]; LDHB (IntAct/BioGRID) [PMID 32552912]; LETM1 (IntAct/BioGRID) [PMID 32552912]; LGALS1 (IntAct/BioGRID) [PMID 32552912]; LMNB1 (IntAct/BioGRID) [PMID 32552912]; LPP (IntAct/BioGRID) [PMID 32552912]; LRPPRC (IntAct/BioGRID) [PMID 32552912]; LRRC47 (IntAct/BioGRID) [PMID 32552912]; LRRC59 (IntAct/BioGRID) [PMID 32552912].
RIN3 interacts with MAD2L2 (IntAct/BioGRID) [PMID 32552912]; MAG (BioGRID) [PMID 32552912]; MAGED1 (BioGRID) [PMID 32552912]; MAPK1 (IntAct/BioGRID) [PMID 32552912]; MAPK14 (BioGRID) [PMID 32552912]; MAPK3 (IntAct/BioGRID) [PMID 32552912]; MAPK9 (BioGRID) [PMID 32552912]; MCM3 (BioGRID) [PMID 32552912]; MED15 (IntAct/BioGRID) [PMID 32552912]; MLEC (IntAct/BioGRID) [PMID 32552912]; MPEG1 (IntAct/BioGRID) [PMID 25814554]; MSH6 (IntAct/BioGRID) [PMID 32552912]; MT2A (IntAct/BioGRID) [PMID 25814554]; MTF2 (IntAct) [PMID 31413325]; MYC (IntAct/BioGRID) [PMID 21150319]; MYL2 (BioGRID) [PMID 32552912]; MYL6 (IntAct) [PMID 32552912]; NAF1 (BioGRID) [PMID 32552912]; NAP1L1 (IntAct/BioGRID) [PMID 32552912]; NCF1 (IntAct) [PMID 31413325]; NCK1 (IntAct) [PMID 17474147, 31413325]; NCKAP1 (IntAct/BioGRID) [PMID 32552912]; NCL (IntAct/BioGRID) [PMID 32552912]; NEDD8-MDP1 (BioGRID) [PMID 32552912]; NISCH (IntAct) [PMID 31413325].
RIN3 interacts with NME1 (IntAct/BioGRID) [PMID 32552912]; NOLC1 (BioGRID) [PMID 32552912]; NPEPPS (IntAct/BioGRID) [PMID 32552912]; NPM1 (IntAct/BioGRID) [PMID 32552912]; NUDC (IntAct/BioGRID) [PMID 32552912]; NUDT16L1 (BioGRID) [PMID 32552912]; NUP205 (IntAct/BioGRID) [PMID 32552912]; NUP93 (IntAct/BioGRID) [PMID 32552912]; OPA1 (IntAct) [PMID 31413325]; P3H1 (IntAct/BioGRID) [PMID 32552912]; P4HB (IntAct/BioGRID) [PMID 32552912]; PABPC4 (BioGRID) [PMID 32552912]; PACSIN2 (IntAct/BioGRID) [PMID 32552912]; PACSIN3 (BioGRID) [PMID 32552912]; PAICS (IntAct/BioGRID) [PMID 32552912]; PARK7 (IntAct/BioGRID) [PMID 32552912]; PBDC1 (IntAct/BioGRID) [PMID 32552912]; PCBP1 (IntAct/BioGRID) [PMID 32552912]; PCBP2 (IntAct/BioGRID) [PMID 32552912]; PCDHA11 (IntAct/BioGRID) [PMID 32552912]; PCMT1 (BioGRID) [PMID 32552912]; PDIA6 (IntAct/BioGRID) [PMID 32552912]; PDLIM5 (IntAct/BioGRID) [PMID 31413325, 32552912]; PFN2 (IntAct/BioGRID) [PMID 32552912]; PGRMC1 (IntAct/BioGRID) [PMID 32552912].
RIN3 interacts with PHB1 (BioGRID) [PMID 32552912]; PHB2 (IntAct/BioGRID) [PMID 32552912]; PHGDH (IntAct/BioGRID) [PMID 32552912]; PIR (IntAct/BioGRID) [PMID 32552912]; PKM (IntAct/BioGRID) [PMID 32552912]; PLB1 (IntAct/BioGRID) [PMID 25814554]; PLBD2 (IntAct/BioGRID) [PMID 32552912]; PLCG1 (IntAct/BioGRID) [PMID 17474147, 32552912]; PLEC (IntAct/BioGRID) [PMID 32552912]; PLS3 (IntAct/BioGRID) [PMID 32552912]; PML (BioGRID) [PMID 32552912]; POLR3D (BioGRID) [PMID 32552912]; POLR3F (IntAct/BioGRID) [PMID 25814554]; POLR3K (BioGRID) [PMID 32552912]; POTEJ (IntAct/BioGRID) [PMID 32552912]; PPP2CB (IntAct) [PMID 32552912]; PPP2R1A (IntAct/BioGRID) [PMID 32552912]; PPP2R2A (IntAct) [PMID 32552912]; PPP2R2D (BioGRID) [PMID 32552912]; PPP6C (BioGRID) [PMID 32552912]; PRDX1 (IntAct/BioGRID) [PMID 32552912]; PRDX2 (IntAct/BioGRID) [PMID 32552912]; PRDX6 (IntAct/BioGRID) [PMID 32552912]; PRKCSH (BioGRID) [PMID 32552912]; PRMT1 (IntAct/BioGRID) [PMID 32552912].
RIN3 interacts with PRMT5 (BioGRID) [PMID 32552912]; PRPS2 (BioGRID) [PMID 32552912]; PRSS2 (BioGRID) [PMID 32552912]; PRSS3 (BioGRID) [PMID 32552912]; PSMC4 (IntAct/BioGRID) [PMID 32552912]; PSMD3 (IntAct/BioGRID) [PMID 32552912]; PSMD9 (IntAct/BioGRID) [PMID 25814554]; PTBP1 (BioGRID) [PMID 32552912]; PTGES3 (BioGRID) [PMID 32552912]; PYCR3 (BioGRID) [PMID 32552912]; RAB10 (IntAct/BioGRID) [PMID 32552912]; RAB1A (IntAct/BioGRID) [PMID 32552912]; RAB2A (IntAct/BioGRID) [PMID 32552912]; RAB31 (BioGRID) [PMID 32552912]; RAB4B (BioGRID) [PMID 32552912]; RAB5A (BioGRID) [PMID 12972505]; RAB5B (BioGRID/HPRD) [PMID 12972505]; RAB5C (IntAct/BioGRID/HPRD) [PMID 12972505, 32552912]; RAB6D (IntAct/BioGRID) [PMID 32552912]; RAB7A (IntAct/BioGRID) [PMID 32552912]; RABAC1 (IntAct/BioGRID) [PMID 21900206]; RACK1 (IntAct/BioGRID) [PMID 32552912]; RAN (BioGRID) [PMID 32552912]; RANGAP1 (IntAct/BioGRID) [PMID 32552912]; RAP1B (IntAct/BioGRID) [PMID 32552912].
RIN3 interacts with RARA (BioGRID) [PMID 32552912]; RARS1 (IntAct/BioGRID) [PMID 32552912]; RBM10 (IntAct/BioGRID) [PMID 32552912]; RBM39 (BioGRID) [PMID 32552912]; RCC2 (BioGRID) [PMID 32552912]; RCN2 (IntAct/BioGRID) [PMID 32552912]; RGS2 (IntAct/BioGRID) [PMID 21900206]; RIGI (BioGRID) [PMID 32513696]; RINL (IntAct/BioGRID) [PMID 32552912]; RNASEH2A (IntAct/BioGRID) [PMID 32552912]; RNPEPL1 (IntAct/BioGRID) [PMID 32552912]; RNPS1 (BioGRID) [PMID 32552912]; RPL10 (BioGRID) [PMID 32552912]; RPL11 (IntAct/BioGRID) [PMID 32552912]; RPL12 (BioGRID) [PMID 32552912]; RPL13 (IntAct/BioGRID) [PMID 32552912]; RPL13A (IntAct/BioGRID) [PMID 32552912]; RPL14 (BioGRID) [PMID 32552912]; RPL17 (BioGRID) [PMID 32552912]; RPL18 (IntAct/BioGRID) [PMID 32552912]; RPL18A (BioGRID) [PMID 32552912]; RPL19 (IntAct/BioGRID) [PMID 32552912]; RPL21 (BioGRID) [PMID 32552912]; RPL22 (IntAct/BioGRID) [PMID 32552912]; RPL23 (IntAct/BioGRID) [PMID 32552912].
RIN3 interacts with RPL24 (BioGRID) [PMID 32552912]; RPL26P32 (BioGRID) [PMID 32552912]; RPL27 (IntAct/BioGRID) [PMID 32552912]; RPL27A (IntAct/BioGRID) [PMID 32552912]; RPL29 (BioGRID) [PMID 32552912]; RPL30 (IntAct/BioGRID) [PMID 32552912]; RPL31 (IntAct) [PMID 32552912]; RPL32 (IntAct/BioGRID) [PMID 32552912]; RPL35 (BioGRID) [PMID 32552912]; RPL36 (IntAct/BioGRID) [PMID 32552912]; RPL36A (BioGRID) [PMID 32552912]; RPL38 (BioGRID) [PMID 32552912]; RPL4 (BioGRID) [PMID 32552912]; RPL5 (BioGRID) [PMID 32552912]; RPL6 (BioGRID) [PMID 32552912]; RPL7 (BioGRID) [PMID 32552912]; RPL7A (IntAct/BioGRID) [PMID 32552912]; RPL9 (IntAct/BioGRID) [PMID 32552912]; RPL9P7 (IntAct/BioGRID) [PMID 32552912]; RPL9P8 (IntAct/BioGRID) [PMID 32552912]; RPLP0 (BioGRID) [PMID 32552912]; RPLP1 (IntAct/BioGRID) [PMID 32552912]; RPLP2 (IntAct/BioGRID) [PMID 32552912]; RPN1 (IntAct/BioGRID) [PMID 32552912]; RPS10-NUDT3 (BioGRID) [PMID 32552912].
RIN3 interacts with RPS11 (IntAct/BioGRID) [PMID 32552912]; RPS12 (IntAct/BioGRID) [PMID 32552912]; RPS13 (BioGRID) [PMID 32552912]; RPS14 (BioGRID) [PMID 32552912]; RPS15A (BioGRID) [PMID 32552912]; RPS16 (BioGRID) [PMID 32552912]; RPS18 (BioGRID) [PMID 32552912]; RPS19 (BioGRID) [PMID 32552912]; RPS2 (IntAct/BioGRID) [PMID 32552912]; RPS21 (BioGRID) [PMID 32552912]; RPS25 (IntAct/BioGRID) [PMID 32552912]; RPS27 (IntAct/BioGRID) [PMID 32552912]; RPS27A (IntAct/BioGRID) [PMID 32552912]; RPS27L (BioGRID) [PMID 32552912]; RPS28 (IntAct/BioGRID) [PMID 32552912]; RPS3 (IntAct/BioGRID) [PMID 32552912]; RPS3A (BioGRID) [PMID 32552912]; RPS4X (BioGRID) [PMID 32552912]; RPS5 (IntAct/BioGRID) [PMID 32552912]; RPS6 (BioGRID) [PMID 32552912]; RPS7 (IntAct/BioGRID) [PMID 32552912]; RPS8 (IntAct/BioGRID) [PMID 32552912]; RPS9 (IntAct/BioGRID) [PMID 32552912]; RPSA (IntAct/BioGRID) [PMID 32552912]; RTCB (IntAct/BioGRID) [PMID 32552912].
RIN3 interacts with RTL8B (IntAct/BioGRID) [PMID 25814554]; RTRAF (IntAct/BioGRID) [PMID 32552912]; RUVBL1 (BioGRID) [PMID 32552912]; RUVBL2 (IntAct/BioGRID) [PMID 32552912]; S100A11 (IntAct/BioGRID) [PMID 32552912]; SDHA (IntAct/BioGRID) [PMID 32552912]; SDHB (IntAct/BioGRID) [PMID 32552912]; SEC31A (IntAct/BioGRID) [PMID 32552912]; SEC61A1 (IntAct) [PMID 32552912]; SERBP1 (BioGRID) [PMID 32552912]; SF3B1 (IntAct/BioGRID) [PMID 32552912]; SF3B2 (IntAct/BioGRID) [PMID 32552912]; SF3B3 (IntAct/BioGRID) [PMID 32552912]; SH3GL1 (IntAct/BioGRID) [PMID 32552912]; SH3KBP1 (IntAct/BioGRID) [PMID 31413325, 32552912]; SH3PXD2A (IntAct/BioGRID) [PMID 32552912]; SHC1 (IntAct/BioGRID) [PMID 32552912]; SHC2 (IntAct) [PMID 31413325]; SKP1 (IntAct/BioGRID) [PMID 32552912]; SLC1A5 (IntAct/BioGRID) [PMID 32552912]; SLC25A3 (IntAct/BioGRID) [PMID 32552912]; SLC25A5 (IntAct/BioGRID) [PMID 32552912]; SLC3A2 (IntAct/BioGRID) [PMID 32552912]; SLF2 (IntAct) [PMID 31413325]; SLIRP (IntAct/BioGRID) [PMID 32552912].
RIN3 interacts with SMC2 (IntAct/BioGRID) [PMID 32552912]; SMC4 (IntAct/BioGRID) [PMID 32552912]; SNRNP200 (IntAct/BioGRID) [PMID 32552912]; SNRNP70 (IntAct) [PMID 31413325]; SNX18 (IntAct/BioGRID) [PMID 32552912]; SNX33 (IntAct/BioGRID) [PMID 32552912]; SORBS1 (IntAct/BioGRID) [PMID 31413325, 32552912]; SORBS3 (IntAct/BioGRID) [PMID 32552912]; SPATA12 (IntAct/BioGRID) [PMID 25814554]; SPRY4 (IntAct/BioGRID) [PMID 25814554]; SPTLC2 (IntAct/BioGRID) [PMID 32552912]; SRC (IntAct) [PMID 17474147]; SRP9 (BioGRID) [PMID 32552912]; SRPRB (IntAct/BioGRID) [PMID 32552912]; SRRM2 (IntAct) [PMID 32552912]; SRSF7 (IntAct/BioGRID) [PMID 32552912]; SSR4 (IntAct/BioGRID) [PMID 32552912]; STK16 (BioGRID) [PMID 33961781]; STRAP (IntAct/BioGRID) [PMID 32552912]; STUB1 (BioGRID) [PMID 32552912]; SUB1 (IntAct/BioGRID) [PMID 31413325, 32552912]; SUV39H1 (IntAct/BioGRID) [PMID 25814554]; SYMPK (IntAct/BioGRID) [PMID 25814554]; TBCB (IntAct/BioGRID) [PMID 32552912]; TBCD (BioGRID) [PMID 32552912].
RIN3 interacts with TCOF1 (BioGRID) [PMID 32552912]; TCP1 (IntAct/BioGRID) [PMID 32552912]; TENT5A (IntAct/BioGRID) [PMID 25814554]; TGM1 (IntAct/BioGRID) [PMID 25814554]; TIMM50 (IntAct/BioGRID) [PMID 32552912]; TLN1 (IntAct/BioGRID) [PMID 31413325, 32552912]; TLN2 (IntAct/BioGRID) [PMID 31413325, 32552912]; TM4SF19 (IntAct/BioGRID) [PMID 25814554]; TNFAIP1 (BioGRID) [PMID 22810651]; TOMM70 (IntAct/BioGRID) [PMID 32552912]; TOP3B (BioGRID) [PMID 35748872]; TP53BP2 (IntAct) [PMID 31413325]; TPM3 (IntAct/BioGRID) [PMID 32552912]; TPM4 (BioGRID) [PMID 32552912]; TPP2 (IntAct/BioGRID) [PMID 32552912]; TRIM16L (IntAct) [PMID 31413325]; TRIM26 (BioGRID) [PMID 32552912]; TRIP6 (IntAct/BioGRID) [PMID 32552912]; TSC1 (IntAct/BioGRID) [PMID 25814554]; TSSK3 (IntAct/BioGRID) [PMID 25814554]; TUBA1B (IntAct/BioGRID) [PMID 32552912]; TUBA1C (IntAct/BioGRID) [PMID 32552912]; TUBA4A (BioGRID) [PMID 32552912]; TUBB (IntAct/BioGRID) [PMID 32552912]; TUBB2A (IntAct/BioGRID) [PMID 32552912].
RIN3 interacts with TUBB2B (IntAct/BioGRID) [PMID 32552912]; TUBB4A (BioGRID) [PMID 32552912]; TUBB4B (IntAct/BioGRID) [PMID 32552912]; TUBB6 (IntAct/BioGRID) [PMID 32552912]; TXN (IntAct/BioGRID) [PMID 32552912]; TYW3 (IntAct/BioGRID) [PMID 32552912]; UBA1 (IntAct/BioGRID) [PMID 32552912]; UBC (IntAct) [PMID 32552912]; USP11 (IntAct/BioGRID) [PMID 32552912]; USP9X (IntAct/BioGRID) [PMID 32552912]; VAPB (IntAct/BioGRID) [PMID 32552912]; VAT1 (IntAct/BioGRID) [PMID 32552912]; VCP (IntAct/BioGRID) [PMID 32552912]; VDAC1 (BioGRID) [PMID 32552912]; VIM (BioGRID) [PMID 32552912]; VPS26B (BioGRID) [PMID 32552912]; WDR26 (IntAct/BioGRID) [PMID 32552912]; WDR77 (IntAct/BioGRID) [PMID 32552912]; WRAP73 (IntAct/BioGRID) [PMID 32552912]; XPNPEP3 (IntAct/BioGRID) [PMID 32552912]; YBX1 (BioGRID) [PMID 32552912]; YTHDF2 (IntAct/BioGRID) [PMID 32552912]; YWHAB (IntAct/BioGRID) [PMID 32552912]; YWHAH (IntAct/BioGRID) [PMID 32552912]; YWHAQ (IntAct/BioGRID) [PMID 32552912].
RIN3 interacts with YWHAZ (IntAct/BioGRID) [PMID 32552912]; ZBTB24 (IntAct/BioGRID) [PMID 25814554]; ZNF639 (IntAct/BioGRID) [PMID 25814554]; ZNF655 (IntAct/BioGRID) [PMID 25814554]; ZNF71 (IntAct/BioGRID) [PMID 25814554].